Organism: Caenorhabditis elegans
Source: WormEnrichr library Coexpression Predicted GO Cellular Component 2018
Set type: genes predicted for the term from their co-expression with genes already linked to it

Genes (106):
ced-10, sorf-1, sec-12, frh-1, tsp-17, ile-2, rnf-121, rab-6.2, C56G2.4, plpp-1.3, hlh-14, blos-4, daf-19, C43E11.9, tsp-16, unc-69, plp-1, copz-1, arl-8, sph-1, K02G10.5, pgap-2, nstp-3, ceh-34, twf-2,
mrpl-34, memb-1, plpp-1.2, nhj-1, cap-1, Y54G11A.9, rfk-1, sar-1, cfap-20, F11E6.8, ceh-22, Y22D7AL.10, rabr-1, tmed-4, nuaf-6, mdt-18, sft-4, tsp-9, rnf-5, mxl-1, tsp-14, gna-1, cup-2, ufm-1, mif-3,
dhs-29, Y47G6A.18, emg-1, zipt-11, rer-1, trpp-3, spcs-1, lin-26, ugtp-1, C34D4.4, madf-2, erd-2.1, mrpl-17, ergi-3, dtmk-1, F52B11.2, W09G3.8, agxt-1, nsy-4, hut-1, guk-1, mig-2, txdc-17, pst-2, sfrp-1,
elof-1, dnc-6, hsb-1, lgc-27, epn-1, pigc-1, dpy-7, tbx-2, dpy-19, R10E4.9, vhl-1, mrps-18A, hlh-13, lpl-1, cni-1, unc-50, cdc-42, hyl-1, gst-43, cope-1, F25G6.8, hpl-1, asd-2, dyf-18, lhpp-1,
aakb-1, mlc-5, ergi-1, daf-6, ntp-1, C33A11.2

Set: integral component of Golgi membrane (GO:0030173)
